# intracellular chloride ion homeostasis

Organism: Bos taurus
Source: Gene Ontology annotations
Aspect: biological process
Evidence codes: IEA electronic annotation; ISS sequence or structural similarity

A homeostatic process involved in the maintenance of a steady state level of chloride ions within a cell.

Genes annotated directly (1):
- CKB (creatine kinase B): involved in, ISS

Genes annotated directly: involved in, IEA (4):
- A0AAA9TJD5
- KCNQ1 (potassium voltage-gated channel subfamily Q member 1)
- SLC12A5 (solute carrier family 12 member 5)
- WNK4 (WNK lysine deficient protein kinase 4)

Identifier: GO:0030644
Synonyms: cellular chloride ion homeostasis
Parent terms: is a intracellular monoatomic anion homeostasis; is a chloride ion homeostasis
